PMC5915062 F3
Homo sapiens, Enrichr library PFOCR Pathways 2023

Study: PMC5915062
Set type: genes read from a pathway figure of a published paper
Resource: https://pfocr.wikipathways.org/

Genes (26):
- CALR (calreticulin)
- DDX3X (DEAD-box helicase 3 X-linked)
- ERAP1 (endoplasmic reticulum aminopeptidase 1)
- H2-EA
- HLA-DRA (major histocompatibility complex, class II, DR alpha)
- HLA-DRB1 (major histocompatibility complex, class II, DR beta 1)
- LTF (lactotransferrin)
- MCM2 (minichromosome maintenance complex component 2)
- MCM3 (minichromosome maintenance complex component 3)
- MCM4 (minichromosome maintenance complex component 4)
- MCM5 (minichromosome maintenance complex component 5)
- MCM6 (minichromosome maintenance complex component 6)
- MCM7 (minichromosome maintenance complex component 7)
- NAMPT (nicotinamide phosphoribosyltransferase)
- NUP153 (nucleoporin 153)
- NUP93 (nucleoporin 93)
- NUP98 (nucleoporin 98 and 96 precursor)
- PDIA3 (protein disulfide isomerase family A member 3)
- PLAA (phospholipase A2 activating protein)
- PSMB9 (proteasome 20S subunit beta 9)
- SF3B3 (splicing factor 3b subunit 3)
- SMC1A (structural maintenance of chromosomes 1A)
- SMC3 (structural maintenance of chromosomes 3)
- TAP1 (transporter 1, ATP binding cassette subfamily B member)
- TPR (translocated promoter region, nuclear basket protein)
- WDHD1 (WD repeat and HMG-box DNA binding protein 1)
